# X-linked VACTERL association

Organism: Homo sapiens
Source: Alliance of Genome Resources disease annotations
Evidence codes: IAGP association of genotype and phenotype

A VACTERL association that has material basis in mutation in the ZIC3 gene on chromosome Xq26.3 or the FANCB gene on chromosome Xp22.2.

Associated genes (1):
- ZIC3 (Zic family zinc finger 3): implicated, IAGP

Identifier: DOID:0111766
Synonyms: VACTERL/VATER Association with Hydrocephalus; VACTERL association with hydrocephaly; VACTERL association with hydrocephaly, X-linked; VACTERL ASSOCIATION, X-LINKED, WITH OR WITHOUT HYDROCEPHALUS; VACTERL-H; VACTERL-H, X-Linked
Parent terms: is a X-linked recessive disease; is a hydrocephalus; is a VACTERL association; is a Macrocephaly
